Organism: Homo sapiens
Source: miEAA, GO Annotations indirect mature

microRNAs (8):
hsa-miR-181a-5p, hsa-miR-335-5p, hsa-miR-138-5p, hsa-miR-93-5p, hsa-miR-548m, hsa-miR-675-5p, hsa-miR-22-3p, hsa-miR-93-3p

microRNA set: negative regulation of hydrogen peroxide metabolic process (GO:0010727)
